Organism: Danio rerio
Source: Gene Ontology annotations
Aspect: biological process
Evidence codes: IEA electronic annotation; ISS sequence or structural similarity

Genes annotated directly (2):
- serpina10b (serpin peptidase inhibitor, clade A (alpha-1 antiproteinase, antitrypsin), member 10b): involved in, IEA
- bag6l (BCL2 associated athanogene 6, like): involved in, ISS

Further genes annotated to more specific terms (4):
- timp4.2 (TIMP metallopeptidase inhibitor 4, tandem duplicate 2)
- serpine1 (serpin peptidase inhibitor, clade E (nexin, plasminogen activator inhibitor type 1), member 1)
- chac1 (ChaC glutathione specific gamma-glutamylcyclotransferase 1)
- timp4.3 (TIMP metallopeptidase inhibitor 4, tandem duplicate 3)

GO term: negative regulation of proteolysis
Any process that stops, prevents, or reduces the frequency, rate or extent of the hydrolysis of a peptide bond or bonds within a protein.
Identifier: GO:0045861
Synonyms: down regulation of proteolysis; down-regulation of proteolysis; downregulation of proteolysis; negative regulation of peptidolysis
Parent terms: is a regulation of proteolysis; is a negative regulation of protein metabolic process
Regulates: negatively regulates proteolysis
Child terms with annotated genes: negative regulation of protein processing (2); negative regulation of membrane protein ectodomain proteolysis (2)
